Organism: Caenorhabditis elegans
Source: WormEnrichr library GO Biological Process AutoRIF Predicted zscore
Set type: genes predicted for the term from their co-expression with genes already linked to it

Genes (200):
sipa-1, che-12, nrx-1, mgl-2, sma-9, marc-5, ist-1, unc-53, kcc-2, Y54G2A.26, jip-1, F28E10.1, F32B5.7, mfsd-6, plx-2, pdfr-1, F33G12.6, nca-2, syg-1, zag-1, pde-3, T13H5.1, lev-10, shn-1, aex-3,
inx-1, nrsn-1, F10E7.9, nep-21, unc-103, acy-3, unc-13, M03C11.1, mec-1, T28D6.4, ccb-1, fbxl-1, W06H8.6, gpcp-1, ZC581.9, egl-8, xbx-5, shl-1, ZK265.7, pef-1, Y9C2UA.1, unc-44, atln-2, K05F1.6, nssp-70,
rbf-1, tag-180, pde-1, dop-2, cfi-1, unc-10, jph-1, unc-18, nlr-1, twk-2, zfh-2, clh-2, cdka-1, unc-64, cmk-1, slo-1, egl-2, K09F5.6, F54E4.3, klp-4, qui-1, ptp-1, rgs-6, slo-2, exc-7,
F26F12.3, dgk-5, cha-1, hif-1, atgp-1, ilcr-1, unc-9, T23F2.2, saeg-1, gfrl-1, abts-3, hlh-30, mig-39, K02A6.3, snt-4, nhr-88, dgk-3, madd-4, unc-73, W03G11.4, arcp-1, plc-1, camt-1, unc-14, sad-1,
M02E1.1, dmsr-8, trk-1, exp-2, clip-1, dep-1, gbb-1, Y64G10A.7, tmc-1, C26D10.6, lgc-39, F20D6.8, kin-1, rpy-1, seb-3, nlg-1, exc-5, egl-44, lin-59, nep-11, mef-2, ctbp-1, dlk-1, pde-4, madd-2,
cest-19, nhr-40, tom-1, egl-10, dop-5, unc-43, kin-29, VM106R.1, rig-3, tpa-1, unc-104, nfki-1, hda-4, egl-19, bam-2, unc-80, gbb-2, daf-5, acy-1, nlp-14, kin-2, ckr-2, H10E21.5, pghm-1, nep-26,
jnk-1, glb-24, T28D6.5, F54G2.1, B0198.3, pitp-1, nlp-8, unc-49, unc-77, ncx-4, dyc-1, unc-1, Y43F8C.3, kcnl-1, T12A7.2, gar-2, unc-36, gpa-7, dgk-1, C34F6.10, mpz-1, aat-5, lin-14, lin-2, DH11.5,
frm-3, rhgf-1, unc-79, ptl-1, unc-2, bug-1, tax-6, fmil-1, sem-4, H01G02.3, cab-1, spv-1, olrn-1, Y47A7.2, H11E01.3, unc-41, unc-7, cpna-5, ptp-3, lim-9, syd-1, nhr-1, dmsr-1, F21D12.3, ida-1

Gene set: dauer larval development (GO:0040024)
